Organism: Gallus gallus
Source: Gene Ontology annotations
Aspect: biological process
Evidence codes: IEA electronic annotation

Genes annotated directly (3):
- PCLO (piccolo presynaptic cytomatrix protein): involved in, IEA
- PFN2 (profilin 2): involved in, IEA
- TLN2 (talin 2): involved in, IEA

GO term: presynaptic actin cytoskeleton organization
A process that is carried out at the cellular level which results in the assembly, arrangement of constituent parts, or disassembly of cytoskeletal structures comprising actin filaments and their associated proteins in the presynaptic actin cytoskeleton.
Identifier: GO:0099140
Parent terms: is a actin cytoskeleton organization; is a presynaptic cytoskeleton organization
